Gene set: PMC6742760-41467 2019 12079 MOESM10 ESM.xlsx-Data S8-Supplementary Data 8 Target Genes Of FOXA1-bound Enhancers FOXA1
Species: Homo sapiens
Database: Enrichr library Rummagene transcription factors
Study: PMC6742760
Set type: gene sets mined from supplementary tables of open-access papers
Resource: https://rummagene.com/

Genes (1126):
AAMP, AAR2, ABCB6, ABCC1, ABCC4, ABCF3, ACAA1, ACADL, ACAT1, ACP1, ACSL3, ACSS2, ACTL10, ACTL6A, ACTR3, ACTRT3, ADAM10, ADAM9, ADAMTS1, ADCK2, ADO, ADPGK, ADRA2A, ADRB2, ADSL,
ADSS2, AFG3L2, AGL, AHCY, AIDA, AIMP1, AKAP1, AKTIP, ALDH4A1, ALDH9A1, ALG12, ALG3, AMD1, ANAPC1, ANKH, ANKRD11, ANKRD12, ANKRD49, ANLN, AP1AR, AP1B1, AP3M2, AP3S2, APEX2, APMAP,
AR, ARFGEF3, ARHGAP35, ARHGAP5, ARHGDIA, ARID2, ARL1, ARPC1A, ARRDC3, ARTN, ASAH1, ASCC2, ASS1, ATIC, ATOSB, ATP1A1, ATP1B1, ATP5F1B, ATP5MC1, ATP5MC2, ATP6V0B, ATP6V0E1, ATP8B2, ATRAID, ATRX,
ATXN10, B3GALNT2, B4GALT2, BAK1, BAMBI, BARD1, BAZ2A, BBS10, BBS4, BCL6, BCLAF1, BDP1, BECN1, BHLHE40, BIRC6, BLOC1S4, BNIP2, BPHL, BRCA2, BRD2, BRIX1, BROX, BSDC1, BTAF1, BTG1,
BUB1, BUB1B, BYSL, BZW1, BZW2, C1RL, CACUL1, CAD, CALCOCO1, CALM2, CAMK2N2, CAP1, CAPN2, CAPZA2, CBFB, CBLL1, CBLL2, CBLN2, CBR3, CBS, CBX3, CCAR1, CCDC112, CCDC25, CCDC47,
CCDC50, CCDC71L, CCDC86, CCDC90B, CCN1, CCND1, CCNE2, CCNH, CCNI, CCP110, CCT2, CD164, CD9, CDAN1, CDC16, CDC20, CDC23, CDC50A, CDC7, CDCA2, CDK1, CDK18, CDK19, CDK4, CDK5R1,
CDK9, CDKN1B, CDKN2D, CDV3, CEBPB, CEBPD, CENPL, CENPN, CENPO, CENPW, CEP20, CEP250, CEP57, CFAP184, CFAP97, CGREF1, CHCHD5, CHD1L, CHPT1, CHRNA2, CHSY1, CIAPIN1, CIB1, CILK1, CIPC,
CITED2, CKS2, CLCN2, CLCN3, CLDN23, CLEC11A, CLOCK, CLSTN1, CMAS, CMC2, CNBP, CNDP2, CNIH4, CNOT11, CNPY3, COA6, COA7, COG1, COL1A1, COPG1, COPS2, COQ8A, COQ9, COX11, COX14,
COX17, COX6A1, COX7A2, COX7A2P2, CPSF3, CREB1, CREBZF, CRELD2, CRIPT, CSK, CSRNP2, CTBP2, CTBS, CTSL, CTSV, CTU1, CUL7, CWC15, CWC22, CYB561, CYB561D2, CYB5B, CYB5R5, CYP1A1, D2HGDH,
DARS2, DBT, DCK, DCLRE1A, DCTPP1, DDIT4, DDR1, DDX3X, DDX42, DDX50, DEF6, DEGS1, DEK, DERL1, DFFA, DHRS11, DHRS13, DHRS7, DHX16, DHX36, DHX8, DLD, DLX1, DLX2, DMAC2L,
DNAAF2, DNAJB12, DNAJB9, DNAJC11, DNAJC14, DNAJC21, DNPH1, DNTTIP1, DPM2, DSC2, DSCC1, DSEL, DSG2, DSP, DSTN, DTD2, DTL, DUSP1, DUSP4, DYNC1I2, DYNLL1, DYNLL2, ECH1, ECHDC2, EDRF1,
EFNA5, EFNB2, EGFR, EGLN1, EID1, EID2, EID2B, EIF1, EIF2D, EIF2S3, EIF2S3B, EIF3I, EIF5B, ELF3, ELL2, ELOVL5, EMC6, EMC7, ENAH, ENC1, ENHO, ENOPH1, ENTPD5, ENTPD6, EPCAM,
EPHB3, EPOP, ERAL1, ERCC4, ERCC6L, ERGIC2, ERLIN2, ERO1A, ERRFI1, ESCO2, ETFDH, EVI5L, EXOC7, EXOC8, EXOSC10, EXTL2, F2RL1, FAAP24, FAHD2A, FAHD2B, FAM120A, FAM177A1, FAM204A, FAM219B, FAM241B,
FAM43A, FAM53C, FAM76B, FAM91A1, FASTKD1, FASTKD2, FAT1, FBL, FBRS, FBXL15, FBXO21, FBXO28, FBXO30, FBXO9, FDX1, FEV, FGFBP3, FHOD1, FIGNL1, FITM2, FLNB, FLOT1, FLOT2, FN1, FNBP1L,
FNTA, FOLH1, FOLH1B, FOSL2, FOXA1, FOXO3, FRY, FYRD1, FZD1, FZD5, FZD8, GADD45A, GADD45G, GAS2L1, GATA2, GATAD2A, GATC, GCC2, GCNT1, GDE1, GET4, GGCX, GGH, GGPS1, GID4,
GINS1, GLRX5, GLS, GLUD1, GLUD2, GLUL, GLYR1, GNA11, GNG12, GNG5, GNG5B, GNL3L, GNPNAT1, GNPTAB, GOLGA5, GORASP2, GPATCH4, GPI, GPR107, GRHL2, GRPEL1, GSE1, GTF2A1, GTF2E1, GTF2H4,
GTF3C6, GUCY1A1, H2AC4, H2AC8, H2BC13, H3C13, H3C14, H3C15, H3C2, H4C1, H4C11, H4C12, H4C13, H4C14, H4C15, H4C16, H4C2, H4C3, H4C4, H4C5, H4C6, H4C8, H4C9, HBP1, HCCS,
HDAC10, HDHD5, HELLS, HES1, HEXB, HIF1A, HIPK2, HJURP, HK1, HLX, HMGA1, HMGB2, HMGB3, HMGXB3, HNRNPA2B1, HNRNPDL, HNRNPLL, HNRNPM, HOOK1, HOXA10, HOXA11, HOXA13, HOXA4, HOXC12, HOXC13,
HOXC6, HOXC9, HSP90AB1, HSP90AB3P, HSPA13, HSPA1A, HSPA5, ID2, ID4, IDH1, IER3, IFT22, IGFBP2, IGFBP3, IL17RA, INHBB, INIP, INTS10, INTS14, IPO13, IPO8, IQCB1, IQCC, IRF2BP2, IRF2BPL,
IRX3, IRX5, ISY1, ISY1-RAB43, ITGB1, ITGB1BP1, ITPRID2, JAG1, JUN, KANSL3, KARS1, KATNB1, KCTD9, KDM3A, KDM3B, KDM5B, KDM6A, KLC2, KLF11, KLF4, KLHL23, KLHL36, KLK1, KMT2C, KRI1,
KRR1, LAMA3, LAMC1, LEMD2, LEO1, LETMD1, LIMCH1, LIN7C, LITAF, LMNB1, LNPEP, LONP2, LPAR3, LPIN3, LRRC3, LRRC75B, LRRFIP1, LSG1, LSM10, LTBP4, LTO1, LYRM1, LZIC, MAF, MAFB,
MAN2A2, MANF, MANSC1, MAOA, MAP7D1, MAP9, MAPK14, MARCKS, MARVELD2, MB, MBLAC2, MBTPS2, MCCC2, MCOLN1, MDC1, MDM4, MED20, MELK, MESP1, METAP2, METTL9, MFF, MFN2, MICOS10, MID1IP1,
MIIP, MIOS, MKKS, MKLN1, MLXIP, MMADHC, MNMIP1, MOCS2, MON1B, MORC2, MPZL1, MPZL3, MRE11, MRFAP1, MRFAP1L1, MRM1, MRNIP, MRPL14, MRPL2, MRPL30, MRPL42, MRPL44, MRPL50, MRPL57, MRPS12,
MRPS18A, MRPS23, MRPS30, MSL3, MSMO1, MSX1, MT1X, MT2A, MTCL2, MTFR2, MTMR1, MTMR12, MTOR, MTRES1, MYCBP2, MYD88, MYL12A, MYL12B, MYLIP, MYNN, MYO6, MYSM1, NAA10, NAA20, NAA40,
NACA, NADK, NADK2, NAIF1, NALF2, NAMPT, NAP1L1, NAPA, NARS1, NCAPG2, NCAPH2, NCLN, NCOA4, NCOA6, NDC80, NDUFA13, NDUFA9, NECAB3, NEIL2, NEK2, NEK9, NELFB, NEMF, NEMP1, NETO1,
NETO2, NFAT5, NFKB2, NFKBIA, NHLRC2, NIFK, NINJ1, NKX3-1, NOB1, NOL11, NOL8, NPAT, NPC1, NPEPL1, NPPC, NPR3, NPRL2, NQO1, NR1D2, NR2F2, NRBF2, NRM, NSD1, NTAN1, NTPCR,
NUDT15, NUDT3, NUDT4, NUP133, NUP153, NUP54, NVL, NXPE3, NXT1, ODC1, ODR4, OPA1, ORMDL1, ORMDL2, OSER1, OST4, OSTC, OTULINL, P4HB, PABIR1, PAFAH1B2, PAK1IP1, PAK4, PALS1, PARS2,
PAX1, PCBD1, PCED1A, PCM1, PCSK7, PDCD5, PDCD6IP, PDHX, PDIA6, PDK3, PDS5A, PDS5B, PDXDC1, PDXDC2P, PDXK, PELO, PERP, PEX11B, PEX2, PEX26, PGM2, PGRMC1, PHF12, PHF6, PHF8,
PHLDA1, PHOSPHO2, PIAS3, PIGH, PIK3C2B, PIKFYVE, PIM1, PIM3, PITX1, PJA2, PLAGL2, PLEKHG4, PLOD1, PLPBP, PLPP1, PLXNA1, PNKD, PNPLA6, POFUT1, POGLUT1, POLDIP3, POLE4, POLQ, POLR1F, POLR2H,
POLR2I, POLR2K, POLR3A, POLR3E, POMGNT1, POMP, POP4, PPID, PPIF, PPIG, PPM1K, PPP1CB, PPP1R18, PPP1R3B, PPP1R3F, PPP2R2A, PPP2R3C, PPP2R5A, PPP3CA, PRC1, PRDX3, PRDX6, PREB, PRIM1, PRKAA1,
PRKAR1A, PRMT2, PRP4K, PRPF19, PRPS1, PRR14, PRUNE2, PSMC6, PSMD11, PSMD12, PSMD5, PSMD6, PSMG2, PTEN, PTGES2, PTGES3, PTGR2, PTRHD1, PWP2, PYURF, QSOX1, QTRT1, RAB13, RAB17, RAB18,
RAB4A, RAB5A, RABL3, RAD1, RAD23B, RAI1, RAMAC, RAMACL, RAMP1, RANBP2, RAP2C, RASL11A, RASSF1, RASSF3, RBBP7, RBIS, RBM15B, RBM24, RBM34, RCN2, REEP3, RESF1, REX1BD, RFK, RHOB,
RHOC, RHOU, RHOV, RHPN2, RHPN2P1, RIOK2, RLF, RNASEH1, RNF181, ROBO3, RPAP2, RPE, RPEL1, RPF2, RPL12, RPL18, RPL21, RPL30, RPL34, RPL37, RPL7, RPL7L1, RPS10, RPS19BP1, RPS24,
RPS27, RPS3, RPS4X, RPS6KA3, RPS7, RPUSD3, RRAGA, RRAGC, RRM2, RRM2B, RRP1, RRP1B, RRP36, RTCA, RTF2, RTL6, RWDD3, RYBP, S1PR3, SAMM50, SAP18, SAP30, SAP30L, SARAF, SASS6,
SAT1, SAV1, SAYSD1, SCARB2, SCO2, SCOC, SEC61G, SECTM1, SELENON, SELENOO, SELENOP, SEPHS2, SESN3, SGO2, SGPP1, SH2D4A, SIDT2, SIK1, SINHCAF, SIRT1, SKA3, SLC16A1, SLC16A6, SLC19A1, SLC22A5,
SLC25A25, SLC25A28, SLC26A2, SLC30A5, SLC30A7, SLC35A3, SLC35B4, SLC35F5, SLC35H1, SLC39A8, SLC46A1, SLC5A6, SLC60A2, SLC71A1, SLPI, SMARCD1, SMIM13, SMIM15, SMIM19, SMIM29, SMPD2, SNAI2, SNAPC3, SNRNP48, SNRPC,
SNRPE, SNTB2, SNX3, SOCS2, SOX4, SOX9, SP3, SPDL1, SPECC1L, SPG7, SPHK2, SPRTN, SPRY1, SPRYD7, SPTSSA, SRCAP, SRM, SRP14, SRP9, SRSF1, SRSF8, SRSF9, SSB, SSR3, ST3GAL1,
ST6GALNAC4, STAM2, STC2, STEAP1, STEAP1B, STEAP2, STK17B, STK35, STK40, SUPV3L1, SYCP3, SYNM, SYPL1, SYS1, SYT4, SZRD1, TADA2B, TAF12, TAF1C, TAF5L, TAOK3, TAPBP, TARBP1, TARDBP, TASOR,
TAX1BP3, TBC1D16, TBC1D20, TBC1D9B, TBCB, TBL1XR1, TBX3, TERF1, TEX10, TEX19, TFAP4, TFB2M, THAP1, THBS1, THOC1, TIFA, TIMM21, TIPIN, TJP1, TLCD1, TLE3, TLE5, TM2D2, TM7SF3, TMBIM1,
TMEM109, TMEM126A, TMEM132A, TMEM14A, TMEM150A, TMEM158, TMEM165, TMEM184C, TMEM237, TMEM33, TMEM39A, TMEM41A, TMEM47, TMEM54, TMEM59, TMEM63B, TMEM87B, TMPRSS2, TMTC3, TOB1, TOMM20, TOP2A, TOR1AIP1, TOR1AIP2, TOR2A,
TP53INP1, TP53INP2, TP53RK, TPD52, TPR, TRABD, TRAF5, TRIAP1, TRIB1, TRIB2, TRIM13, TRIM35, TRIM45, TRIM56, TRMT13, TRMT1L, TRMT5, TRPM4, TSC22D2, TSC22D3, TSN, TSPAN1, TSR2, TSSC4, TSSK6,
TTC14, TTC4, TTF2, TTPAL, TUBB, TUBGCP5, TUBGCP6, TUG1, TUT7, TXNDC9, TYMP, TYMS, U2AF1, UBA52, UBE2B, UBE2E1, UBE3C, UBIAD1, UBN1, ULK3, UMPS, UQCC2, UQCR10, UQCRB, URB2,
USP24, USP25, USP3, USP39, UTP3, VAMP8, VAPA, VARS2, VCF1, VCPKMT, VEZF1, VPS13A, VPS16, VPS18, VPS26C, VPS37C, VTA1, WAC, WARS1, WASHC2A, WASHC2C, WASHC4, WASHC5, WBP4, WDR1,
WDR26, WDR43, WDR75, WEE1, WNK1, WWC1, WWP1, XTBD1, YBX3, YIPF1, YIPF5, YJEFN3, YPEL5, YWHAQ, YY2, ZBTB10, ZBTB18, ZBTB2, ZBTB22, ZBTB33, ZBTB39, ZC3H13, ZCCHC2, ZCRB1, ZDHHC20,
ZDHHC6, ZFAND5, ZFP36L1, ZFP41, ZIC2, ZIC5, ZKSCAN5, ZMIZ1, ZMYND11, ZNF148, ZNF189, ZNF217, ZNF317, ZNF358, ZNF518B, ZNF532, ZNF688, ZNF689, ZNF703, ZNF746, ZNF764, ZNF768, ZNF784, ZPR1, ZYG11B,
ZZZ3
